Pathway: ketolysis
Species: Homo sapiens
Database: HumanCyc, Enrichment Map gene sets
Identifier: REACT_59.NULL

Genes (4):
BDH2, BDH1, OXCT1, ACAT1
